SRSF11 (Homo sapiens): relations recorded in curated interaction databases

SRSF11 interacts with ACIN1 (BioGRID) [PMID 33961781]; ACTC1 (BioGRID) [PMID 30890647]; ACTR6 (BioGRID) [PMID 35831314]; ADARB1 (BioGRID) [PMID 32433965]; ADRM1 (BioGRID) [PMID 35831314]; AGMAT (BioGRID) [PMID 22939629]; ARGLU1 (BioGRID) [PMID 26344197]; ARHGAP24 (BioGRID) [PMID 36168627]; ARL6IP4 (IntAct/BioGRID) [PMID 25416956]; ATP5F1D (IntAct/BioGRID) [PMID 32296183]; BCLAF1 (BioGRID) [PMID 33961781]; BRAP (BioGRID) [PMID 35831314]; BRD4 (BioGRID) [PMID 35987950]; CAND1 (IntAct/BioGRID) [PMID 21145461]; CCNF (BioGRID) [PMID 36114006]; CD2BP2 (BioGRID) [PMID 28561026]; CDK6 (IntAct/BioGRID) [PMID 22094256]; CELF1 (BioGRID) [PMID 29395067]; CHMP4C (BioGRID) [PMID 31586073]; CLK1 (BioGRID) [PMID 33961781]; CLK2 (BioGRID) [PMID 33961781]; CLK3 (BioGRID) [PMID 33961781]; CLTC (BioGRID) [PMID 35831314]; CRBN (BioGRID) [PMID 26990986]; CSNK2A1 (IntAct/BioGRID) [PMID 22113938].
SRSF11 interacts with CUL3 (IntAct/BioGRID) [PMID 21145461]; CUL4B (BioGRID) [PMID 28225217]; DACH1 (IntAct/BioGRID) [PMID 32296183]; DCAF15 (BioGRID) [PMID 31452512]; DDOST (IntAct/BioGRID) [PMID 21988832]; DDRGK1 (BioGRID) [PMID 32807901]; DDX23 (BioGRID) [PMID 34079125]; DDX46 (BioGRID) [PMID 22939629, 26344197]; DHX15 (BioGRID) [PMID 26344197]; DHX8 (BioGRID) [PMID 34079125]; DOT1L (BioGRID) [PMID 35850772]; DUSP29 (IntAct/BioGRID) [PMID 32296183]; E2F1 (BIND) [PMID 12808131]; E2F4 (BioGRID) [PMID 35253629]; EEF1A1 (BioGRID) [PMID 26344197]; EGFR (BioGRID) [PMID 28065597]; EP300 (BioGRID) [PMID 30110629]; ETS1 (IntAct/BioGRID) [PMID 20195357, 21988832]; EWSR1 (BioGRID) [PMID 24999758]; FLNA (BioGRID) [PMID 22939629]; FOLR1 (BioGRID) [PMID 34185411]; FOXO1 (BioGRID) [PMID 36964488]; FYTTD1 (BioGRID) [PMID 33961781]; GABARAPL2 (IntAct) [PMID 20562859]; GATC (IntAct/BioGRID) [PMID 25416956, 32296183].
SRSF11 interacts with GDA (BioGRID) [PMID 33961781]; GPATCH8 (BioGRID) [PMID 33961781]; H2BC9 (IntAct/BioGRID) [PMID 30021884]; H4C1 (BioGRID) [PMID 30804502]; H4C11 (BioGRID) [PMID 30804502]; H4C12 (BioGRID) [PMID 30804502]; H4C13 (BioGRID) [PMID 30804502]; H4C14 (BioGRID) [PMID 30804502]; H4C15 (BioGRID) [PMID 30804502]; H4C16 (BioGRID) [PMID 30804502]; H4C2 (BioGRID) [PMID 30804502]; H4C3 (BioGRID) [PMID 30804502]; H4C4 (BioGRID) [PMID 30804502]; H4C5 (BioGRID) [PMID 30804502]; H4C6 (BioGRID) [PMID 30804502]; H4C8 (BioGRID) [PMID 30804502]; H4C9 (BioGRID) [PMID 30804502]; HDLBP (BioGRID) [PMID 36244648]; HERC2 (BioGRID) [PMID 29511261]; HEXIM1 (BioGRID) [PMID 26344197]; HNF4A (BIND) [PMID 14988562]; HNRNPK (BioGRID) [PMID 22939629]; HNRNPL (BioGRID) [PMID 28611215]; HNRNPLL (BioGRID) [PMID 26871637, 34133714]; HNRNPU (BioGRID) [PMID 22939629].
SRSF11 interacts with HSPA12A (BioGRID) [PMID 36394206]; HYI (IntAct/BioGRID) [PMID 25416956, 32296183]; IFI16 (BioGRID) [PMID 31665637]; IK (BioGRID) [PMID 22939629]; INO80B (BioGRID) [PMID 28561026]; JMJD6 (IntAct/BioGRID) [PMID 28514442, 33684176, 33961781]; JUN (IntAct) [PMID 25609649]; LNX2 (IntAct/BioGRID) [PMID 21516116, 29892012, 31515488]; LRRK2 (IntAct) [PMID 31046837]; LUC7L (BioGRID) [PMID 26186194]; LUC7L2 (BioGRID) [PMID 26344197]; MAX (BIND) [PMID 12808131]; MDM2 (BioGRID) [PMID 24583282]; MEOX2 (BioGRID) [PMID 32296183]; METTL14 (BioGRID) [PMID 36597993]; MME (IntAct/BioGRID) [PMID 17342744]; MSH2 (BioGRID) [PMID 22939629]; MYC (BIND/BioGRID) [PMID 12808131, 35013218, 36424410]; MYCN (BioGRID) [PMID 35013218]; NCBP3 (BioGRID) [PMID 33961781]; NCSTN (BioGRID) [PMID 22939629]; NR2C2 (BioGRID) [PMID 30463901]; NTRK1 (BioGRID) [PMID 25921289]; NUP160 (BioGRID) [PMID 35831314]; NUPR1 (BioGRID) [PMID 32780723].
SRSF11 interacts with OASL (IntAct/BioGRID) [PMID 30833792]; OBSL1 (BioGRID) [PMID 24711643]; OGT (BioGRID) [PMID 32994395]; PAK5 (BioGRID) [PMID 36394206]; PAX6 (IntAct/BioGRID) [PMID 32296183]; PHB1 (BioGRID) [PMID 27025967]; PHGDH (BioGRID) [PMID 22939629]; PIN1 (BioGRID) [PMID 16055720]; PLEKHA4 (BioGRID) [PMID 31091453]; PNISR (BioGRID) [PMID 26344197]; PNN (BioGRID) [PMID 33961781]; PPIE (BioGRID) [PMID 27684187]; PPIG (BioGRID) [PMID 33961781]; PPP1CA (BioGRID) [PMID 22939629]; PPP2R5A (BioGRID) [PMID 35831314]; PRKN (BioGRID) [PMID 35256949, 35987950]; PRP4K (BioGRID) [PMID 33961781]; PRPF19 (BioGRID) [PMID 22939629]; PRPF38B (BioGRID) [PMID 33961781]; PRPF40A (BioGRID) [PMID 33961781]; PUF60 (IntAct/BioGRID/HPRD) [PMID 10606266, 17353931, 25416956, 26344197, 32296183, 33961781 and 1 more]; RAB2B (BioGRID) [PMID 34133714]; RAF1 (BioGRID) [PMID 36244648]; RBM14 (BioGRID) [PMID 22939629]; RBM22 (BioGRID) [PMID 33961781].
SRSF11 interacts with RBM25 (BioGRID) [PMID 26344197, 33961781]; RBM39 (IntAct/BioGRID) [PMID 25416956, 26344197, 28302793, 32296183]; RBMXL1 (BioGRID) [PMID 33961781]; RC3H2 (BioGRID) [PMID 30209976]; RIGI (BioGRID) [PMID 32513696]; RNF113A (BioGRID) [PMID 35819319]; RNPS1 (BIND/IntAct/BioGRID/HPRD) [PMID 14729963, 17353931, 33961781]; RUVBL1 (BioGRID) [PMID 26344197]; RYBP (IntAct) [PMID 34316702]; S100A9 (BioGRID) [PMID 22939629]; SAP18 (BioGRID) [PMID 22939629, 33961781]; SART1 (BioGRID) [PMID 22939629]; SDCBP (IntAct/BioGRID) [PMID 25416956, 32296183]; SF3B2 (BioGRID) [PMID 26344197]; SF3B6 (BioGRID) [PMID 22939629]; SHCBP1 (BioGRID) [PMID 22939629]; SMAD2 (IntAct) [PMID 20195357]; SMU1 (BioGRID) [PMID 22939629]; SNRNP70 (BioGRID) [PMID 26344197, 29802200]; SNRPA (BioGRID) [PMID 22939629]; SNU13 (BioGRID) [PMID 22939629]; SNW1 (IntAct/BioGRID) [PMID 20467437]; SON (BioGRID) [PMID 22939629]; SREK1 (IntAct/BioGRID) [PMID 25416956, 32296183, 34133714]; SRPK1 (IntAct/BioGRID) [PMID 32707033, 33961781].
SRSF11 interacts with SRPK2 (IntAct/BioGRID) [PMID 26167880, 32296183, 32707033, 33961781, 34133714]; SRPK3 (IntAct/BioGRID) [PMID 32707033]; SRRM1 (BioGRID) [PMID 33961781]; SRRM2 (BioGRID) [PMID 26344197, 33961781]; SRRM4 (IntAct/BioGRID) [PMID 32296183, 34133714]; SRSF1 (BioGRID/HPRD) [PMID 8816452]; SRSF10 (BioGRID) [PMID 33961781]; SRSF12 (BioGRID) [PMID 33961781]; SRSF2 (BioGRID/HPRD) [PMID 8816452]; SRSF3 (BioGRID) [PMID 22939629]; SRSF4 (BioGRID) [PMID 33961781]; SRSF6 (BioGRID) [PMID 33961781]; SRSF7 (BioGRID) [PMID 22939629]; SRSF9 (BioGRID) [PMID 22939629, 33961781]; TAF1 (BIND) [PMID 12808131]; TANK (IntAct/BioGRID) [PMID 25416956]; TCERG1 (BioGRID) [PMID 22939629]; TERF2 (BioGRID) [PMID 20811636]; TERF2IP (BioGRID) [PMID 34079125]; TFPI (BioGRID) [PMID 22939629]; THAP11 (IntAct/BioGRID) [PMID 21988832]; THRAP3 (BioGRID) [PMID 22939629]; TOLLIP (BioGRID) [PMID 33545068]; TOP1 (BioGRID/HPRD) [PMID 9756848, 22939629]; TOX4 (BioGRID) [PMID 22939629].
SRSF11 interacts with TPBG (BioGRID) [PMID 22939629]; TPR (BioGRID) [PMID 26344197]; TRA2A (BioGRID) [PMID 33961781]; TRA2B (BioGRID) [PMID 33961781]; TRIM25 (BioGRID) [PMID 29117863]; TRIM33 (BioGRID) [PMID 36261009]; TRIM55 (BioGRID) [PMID 22939629]; TRIM67 (BioGRID) [PMID 36215168]; TRMT112 (BioGRID) [PMID 22939629]; TTLL12 (BioGRID) [PMID 35831314]; TUBA3C (BioGRID) [PMID 33961781]; U2AF2 (BioGRID/HPRD) [PMID 8816452]; UBE2I (BioGRID) [PMID 34133714]; UFL1 (BioGRID) [PMID 32807901]; USP39 (BioGRID) [PMID 22939629]; UTP14A (BioGRID) [PMID 22939629]; VASN (BioGRID) [PMID 22939629]; VCP (BioGRID) [PMID 23383273]; VPS29 (BioGRID) [PMID 35271311]; VTN (BioGRID) [PMID 22939629]; YTHDC1 (BioGRID) [PMID 33961781]; YWHAG (IntAct/BioGRID) [PMID 17353931, 36931259]; ZC3H14 (BioGRID) [PMID 33961781]; ZC3H18 (BioGRID) [PMID 29298432, 33961781]; ZC3HAV1 (BioGRID) [PMID 34133714].
SRSF11 interacts with ZCCHC10 (BioGRID) [PMID 33961781]; ZNF207 (BioGRID) [PMID 26472760]; ZNF385C (IntAct/BioGRID) [PMID 32296183]; ZNF592 (BioGRID) [PMID 22939629]; ZRANB1 (BioGRID) [PMID 35944360]; ZRANB2 (BioGRID) [PMID 26186194, 33961781].
SRSF11 is in a complex with ACIN1 (CORUM) [PMID 12226669]; ALYREF (CORUM) [PMID 12226669]; AQR (CORUM) [PMID 12226669]; BCAS2 (CORUM) [PMID 12226669]; BUD13 (CORUM) [PMID 12226669]; BUD31 (CORUM) [PMID 12226669]; CACTIN (CORUM) [PMID 12226669]; CD2BP2 (CORUM) [PMID 12226669]; CDC40 (CORUM) [PMID 12226669]; CDC5L (CORUM) [PMID 12226669]; CDK12 (CORUM) [PMID 12226669]; CFAP20 (CORUM) [PMID 12226669]; CIRBP (CORUM) [PMID 12226669]; CPSF6 (CORUM) [PMID 12226669]; CRNKL1 (CORUM) [PMID 12226669]; CTNNBL1 (CORUM) [PMID 12226669]; CWC15 (CORUM) [PMID 12226669]; CWC22 (CORUM) [PMID 12226669]; DDX17 (CORUM) [PMID 12226669]; DDX23 (CORUM) [PMID 12226669]; DDX39B (CORUM) [PMID 12226669]; DDX3X (CORUM) [PMID 12226669]; DDX41 (CORUM) [PMID 12226669]; DDX46 (CORUM) [PMID 12226669]; DDX5 (CORUM) [PMID 12226669].
SRSF11 is in a complex with DHX15 (CORUM) [PMID 12226669]; DHX16 (CORUM) [PMID 12226669]; DHX38 (CORUM) [PMID 12226669]; DHX8 (CORUM) [PMID 12226669]; DHX9 (CORUM) [PMID 12226669]; DNAJC8 (CORUM) [PMID 12226669]; EFTUD2 (CORUM) [PMID 12226669]; EIF4A3 (CORUM) [PMID 12226669]; ESS2 (CORUM) [PMID 12226669]; HTATSF1 (CORUM) [PMID 12226669]; IGF2BP3 (CORUM) [PMID 12226669]; IK (CORUM) [PMID 12226669]; ISY1 (CORUM) [PMID 12226669]; LSM2 (CORUM) [PMID 12226669]; LSM3 (CORUM) [PMID 12226669]; LSM4 (CORUM) [PMID 12226669]; LSM6 (CORUM) [PMID 12226669]; LSM7 (CORUM) [PMID 12226669]; LUC7L3 (CORUM) [PMID 12226669]; MAGOH (CORUM) [PMID 12226669]; MFAP1 (CORUM) [PMID 12226669]; MOV10 (CORUM) [PMID 12226669]; MTREX (CORUM) [PMID 12226669]; NCBP1 (CORUM) [PMID 12226669]; NCBP2 (CORUM) [PMID 12226669].
SRSF11 is in a complex with NUDT21 (CORUM) [PMID 12226669]; PABPC1 (CORUM) [PMID 12226669]; PAXBP1 (CORUM) [PMID 12226669]; PLRG1 (CORUM) [PMID 12226669]; PPIE (CORUM) [PMID 12226669]; PPIH (CORUM) [PMID 12226669]; PPIL1 (CORUM) [PMID 12226669]; PPIL2 (CORUM) [PMID 12226669]; PPIL3 (CORUM) [PMID 12226669]; PPM1G (CORUM) [PMID 12226669]; PPWD1 (CORUM) [PMID 12226669]; PRP4K (CORUM) [PMID 12226669]; PRPF18 (CORUM) [PMID 12226669]; PRPF19 (CORUM) [PMID 12226669]; PRPF3 (CORUM) [PMID 12226669]; PRPF31 (CORUM) [PMID 12226669]; PRPF4 (CORUM) [PMID 12226669]; PRPF40A (CORUM) [PMID 12226669]; PRPF6 (CORUM) [PMID 12226669]; PRPF8 (CORUM) [PMID 12226669]; PUF60 (CORUM) [PMID 12226669]; RBM15 (CORUM) [PMID 12226669]; RBM17 (CORUM) [PMID 12226669]; RBM22 (CORUM) [PMID 12226669]; RBM25 (CORUM) [PMID 12226669].
SRSF11 is in a complex with RBM39 (CORUM) [PMID 12226669]; RBM8A (CORUM) [PMID 12226669]; RNPS1 (CORUM) [PMID 12226669]; SART1 (CORUM) [PMID 12226669]; SF1 (CORUM) [PMID 12226669]; SF3A1 (CORUM) [PMID 12226669]; SF3A2 (CORUM) [PMID 12226669]; SF3A3 (CORUM) [PMID 12226669]; SF3B1 (CORUM) [PMID 12226669]; SF3B2 (CORUM) [PMID 12226669]; SF3B3 (CORUM) [PMID 12226669]; SF3B4 (CORUM) [PMID 12226669]; SF3B6 (CORUM) [PMID 12226669]; SLU7 (CORUM) [PMID 12226669]; SMNDC1 (CORUM) [PMID 12226669]; SMU1 (CORUM) [PMID 12226669]; SNRNP200 (CORUM) [PMID 12226669]; SNRNP27 (CORUM) [PMID 12226669]; SNRNP40 (CORUM) [PMID 12226669]; SNRNP70 (CORUM) [PMID 12226669]; SNRPA (CORUM) [PMID 12226669]; SNRPA1 (CORUM) [PMID 12226669]; SNRPB (CORUM) [PMID 12226669]; SNRPB2 (CORUM) [PMID 12226669]; SNRPC (CORUM) [PMID 12226669].
SRSF11 is in a complex with SNRPD1 (CORUM) [PMID 12226669]; SNRPD2 (CORUM) [PMID 12226669]; SNRPD3 (CORUM) [PMID 12226669]; SNRPE (CORUM) [PMID 12226669]; SNRPF (CORUM) [PMID 12226669]; SNRPG (CORUM) [PMID 12226669]; SNU13 (CORUM) [PMID 12226669]; SNW1 (CORUM) [PMID 12226669]; SPEN (CORUM) [PMID 12226669]; SRRM1 (CORUM) [PMID 12226669]; SRRM2 (CORUM) [PMID 12226669]; SRRT (CORUM) [PMID 12226669]; SRSF1 (CORUM) [PMID 12226669]; SRSF2 (CORUM) [PMID 12226669]; SRSF3 (CORUM) [PMID 12226669]; SRSF4 (CORUM) [PMID 12226669]; SRSF5 (CORUM) [PMID 12226669]; SRSF6 (CORUM) [PMID 12226669]; SRSF7 (CORUM) [PMID 12226669]; SRSF9 (CORUM) [PMID 12226669]; SYF2 (CORUM) [PMID 12226669]; TCERG1 (CORUM) [PMID 12226669]; TFIP11 (CORUM) [PMID 12226669]; THOC1 (CORUM) [PMID 12226669]; THOC2 (CORUM) [PMID 12226669].
SRSF11 is in a complex with THOC3 (CORUM) [PMID 12226669]; THOC5 (CORUM) [PMID 12226669]; THOC6 (CORUM) [PMID 12226669]; THOC7 (CORUM) [PMID 12226669]; TRA2B (CORUM) [PMID 12226669]; TRIR (CORUM) [PMID 12226669]; TXNL4A (CORUM) [PMID 12226669]; U2AF1 (CORUM) [PMID 12226669]; U2AF2 (CORUM) [PMID 12226669]; U2SURP (CORUM) [PMID 12226669]; USP39 (CORUM) [PMID 12226669]; VIRMA (CORUM) [PMID 12226669]; WBP11 (CORUM) [PMID 12226669]; WTAP (CORUM) [PMID 12226669]; XAB2 (CORUM) [PMID 12226669]; ZNF207 (CORUM) [PMID 12226669].